# atrial cardiac muscle tissue development

Organism: Macaca mulatta
Source: Gene Ontology annotations
Aspect: biological process
Evidence codes: IEA electronic annotation

The process whose specific outcome is the progression of cardiac muscle of the atrium over time, from its formation to the mature structure.

Genes annotated directly (2):
- EDNRA (endothelin receptor type A): involved in, IEA
- ZIC3 (Zic family member 3): involved in, IEA

Further genes annotated to more specific terms (11):
- BMP10 (bone morphogenetic protein 10)
- ENG (endoglin)
- GATA6 (GATA binding protein 6)
- ISL1 (ISL LIM homeobox 1)
- MESP1 (mesoderm posterior bHLH transcription factor 1)
- NOG (noggin)
- PROX1 (prospero homeobox 1)
- SHOX2 (SHOX homeobox 2)
- TBX18 (T-box transcription factor 18)
- TBX3 (T-box transcription factor 3)
- TBX5 (T-box transcription factor 5)

Identifier: GO:0003228
Synonyms: atrial myocardium development
Parent terms: is a cardiac muscle tissue development
Child terms with annotated genes: sinoatrial node development (7); atrial cardiac muscle tissue morphogenesis (4)
